Phenotype: increased epididymal fat pad weight
Species: Rattus norvegicus
Database: Rat Genome Database, Mammalian Phenotype annotations
Description: greater than average weight of the encapsulated adipose tissue associated with the epididymis
Identifier: MP:0009288
Synonyms: increased epididymal fat depot weight; increased periepididymal fat pad weight
Parent terms: is a abnormal epididymal fat pad weight

Genes whose perturbation gives this phenotype (2):
- Gja8 (gap junction protein, alpha 8): PMID:27871290
- Lepr (leptin receptor): PMID:9843879
